Organism: Homo sapiens
Source: miEAA, NPInter mature

microRNAs (3):
- hsa-miR-125a-3p
- hsa-miR-125b-1-3p
- hsa-miR-4319

microRNA set: ZNF570
